Regulation of Insulin-like Growth Factor (IGF) transport and uptake by Insulin-like Growth Factor Binding Proteins (IGFBPs)
Homo sapiens, Harmonizome dataset Reactome Pathways 2024

Link: https://reactome.org/PathwayBrowser/#/R-HSA-381426
Set type: pathway
Association: protein-pathway associations from curated pathways
Measurement: association by literature curation

Genes (124):
HRC, IGFBP6, APOE, LAMC1, IGFBP2, NOTUM, FGA, APOA1, APOB, ENAM, FBN1, SCG2, CDH2, GZMH, STC2, CSF1, RCN1, SCG3, ANO8, FSTL1, CKAP4, KTN1, FSTL3, GPC3, DMP1,
NUCB1, AMTN, LTBP1, P4HB, MIA3, FAM20A, MBTPS1, AFP, IGFBP7, IGF2, FN1, BPIFB2, PENK, QSOX1, MMP1, APOL1, IGF1, TIMP1, TMEM132A, LAMB1, KLK13, IGFALS, BMP4, FUCA2, SHISA5,
KLK1, CALU, CHRDL1, SERPINA1, PAPPA, CCN1, IGFBP5, AMBN, CST3, MXRA8, SERPINC1, FAM20C, PAPPA2, IL6, SPARCL1, VCAN, ITIH2, CHGB, BMP15, TF, KLK3, APP, C3, FGF23, IGFBP1,
MEPE, PCSK9, ADAM10, CTSG, TNC, AMELX, APOA5, VWA1, GOLM1, SPP2, PROC, MFGE8, APLP2, IGFBP4, IGFBP3, C4A, F5, KLK2, SERPINA10, PDIA6, PRKCSH, F2, TGOLN2, ALB, PNPLA2,
EVA1A, LGALS1, FGG, DNAJC3, SDC2, MSLN, PRSS23, WFS1, MATN3, MGAT4A, MEN1, KNG1, AHSG, SPP1, APOA2, MMP2, VGF, LAMB2, PLG, GAS6, SERPIND1, CP, MELTF, HSP90B1
